E-box binding
Canis lupus familiaris, Gene Ontology annotations

Binding to an E-box, a DNA motif with the consensus sequence CANNTG that is found in the promoters of a wide array of genes expressed in neurons, muscle and other tissues.

Identifier: GO:0070888
Synonyms: E-box promoter binding
Parent terms: is a RNA polymerase II cis-regulatory region sequence-specific DNA binding
Aspect: molecular function
Evidence codes: IBA biological aspect of ancestor; IDA direct assay; IEA electronic annotation; ISS sequence or structural similarity

Genes annotated directly (4):
- MYC (MYC proto-oncogene, bHLH transcription factor): enables, IDA (has input CCND1) PMID:19545562
- FIGLA (folliculogenesis specific bHLH transcription factor): contributes to, IEA
- PPARG (peroxisome proliferator activated receptor gamma): enables, ISS
- TCF4 (transcription factor 4): enables, IEA; ISS

Genes annotated directly: enables, IEA (28):
- ZEB1 (zinc finger E-box binding homeobox 1)
- PTF1A (pancreas associated transcription factor 1a)
- ASCL2 (achaete-scute family bHLH transcription factor 2)
- CIART (circadian associated repressor of transcription)
- PER1 (period circadian regulator 1)
- HIF1A (hypoxia inducible factor 1 subunit alpha)
- SNAI1 (snail family transcriptional repressor 1)
- ASCL1 (achaete-scute family bHLH transcription factor 1)
- HDAC1 (histone deacetylase 1)
- MITF (melanocyte inducing transcription factor)
- SNAI2 (snail family transcriptional repressor 2)
- TCF15 (transcription factor 15)
- GATA3 (GATA binding protein 3)
- NR1D1 (nuclear receptor subfamily 1 group D member 1)
- BHLHE40 (basic helix-loop-helix family member e40)
- MYOG (myogenin)
- BMAL1 (basic helix-loop-helix ARNT like 1)
- USF2 (upstream transcription factor 2, c-fos interacting)
- HAND2 (heart and neural crest derivatives expressed 2)
- USF1 (upstream transcription factor 1)
- TFAP4 (transcription factor AP-4)
- MYBBP1A (MYB binding protein 1a)
- BMAL2 (basic helix-loop-helix ARNT like 2)
- TWIST1 (twist family bHLH transcription factor 1)
- TCF21 (transcription factor 21)
- MYOD1 (myogenic differentiation 1)
- BHLHE41 (basic helix-loop-helix family member e41)
- CRY1 (cryptochrome circadian regulator 1)

Genes annotated directly: enables, IBA; IEA (15):
NEUROD4, ATOH7, NEUROG3, BHLHE23, ATOH8, NEUROG2, ATOH1, NEUROD2, NEUROG1, OLIG2, CLOCK, NEUROD1, OLIG1, NEUROD6, BHLHE22
